Kinase: MKNK2 (MAPK interacting serine/threonine kinase 2)
Species: Homo sapiens
Database: KEA3, Cheng.KSIN library
Content: kinase-substrate interactions compiled by Cheng and colleagues

Substrates (7):
- SFPQ (splicing factor proline and glutamine rich)
- SMAD6 (SMAD family member 6)
- EIF4E (eukaryotic translation initiation factor 4E)
- MBNL3 (muscleblind like splicing regulator 3)
- SPRY2 (sprouty RTK signaling antagonist 2)
- TRIM28 (tripartite motif containing 28)
- MTA1 (metastasis associated 1)
